Organism: Mus musculus
Source: Mouse Genome Informatics, Mammalian Phenotype annotations of single-gene genotypes

Genes whose perturbation gives this phenotype (2):
- Ccdc198 (coiled-coil domain containing 198): Ccdc198<em1Iad>/Ccdc198<em1Iad> PMID:37248239
- Sirt1 (sirtuin 1): Sirt1<tm2.1Fwa>/Sirt1<tm2.1Fwa> PMID:20668205

Phenotype: hypoactivity in response to feed restriction
decreased activity after restriction of food
Identifier: MP:0012298
Parent terms: is a hypoactivity
